Compound: P5SA-2
Species: Homo sapiens
Database: Probes & Drugs

Targets (5):
- ALDH1A1 (aldehyde dehydrogenase 1 family member A1): biochemical pActivity 4.4
- PPP5C (protein phosphatase 5 catalytic subunit): cellular pActivity 5.11
- HPGD (15-hydroxyprostaglandin dehydrogenase): biochemical pActivity 4.4
- KDM4E (lysine demethylase 4E): biochemical pActivity 4.5
- FFP: biochemical pActivity 4.8
